Organism: Saccharomyces cerevisiae
Source: TFLink, small- and large-scale evidence

Targets (295):
AAR2, ADA2, ADE12, ADE16, ADK1, AFT1, AGE1, AGX1, ALD5, AMN1, API2, APT2, ARO4, ASN1, ATG11, ATG23, ATG41, BAT2, BCH1, BDF1, BMT6, BUD20, BUD22, BUD7, CAC2,
CAF40, CBK1, CDC40, CDC48, CDC55, CGR1, CHS7, CLN2, CMP2, COG5, CTF8, CTO1, CTR2, CUE5, CWH43, CWP2, DFR1, DIA4, DLD3, DSC3, DUF1, ECM12, EDS1, EFB1, EMG1,
ENT5, ERG25, ETT1, EXG1, FDO1, FKS1, FLX1, FMP25, FPR4, FRE8, FSF1, FYV12, GAL11, GAP1, GCN4, GDS1, GLG2, GLN4, GLY1, GPA1, GPM1, GTO1, GTS1, GTT3, HEM4,
HHF1, HHT1, HOG1, HPF1, HTA2, HTB2, HTZ1, HXT3, IES5, IFA38, IMD2, IMD3, IMD4, IMO32, IPT1, IRC16, JID1, KIP2, KTI11, LDB16, LEE1, LEU1, LGE1, LYS9, MAD1,
MCD4, MCM3, MCT1, MDM31, MDS3, MFA1, MFM1, MIL1, MLP2, MNL1, MOB2, MRP13, MRPL28, MSC6, MSD1, MTC7, MTR3, MUD1, MUP1, MUS81, NAT2, NOC4, NOP12, NRD1, NTC20,
NTH1, NUP188, NVJ2, ODC2, OPI11, PAC10, PCL10, PDA1, PDR10, PDR5, PDX3, PET100, PGI1, PLB3, PMP2, PNT1, POP1, PPH21, PRE1, PRE6, PST1, PTR2, PUF2, RBL2, RCR2,
RGT1, RIM2, RIM20, RML2, RNA1, RNP1, ROX3, RPA34, RPL11B, RPL12B, RPL13A, RPL13B, RPL14A, RPL15A, RPL16B, RPL21A, RPL21B, RPL24B, RPL27A, RPL32, RPL33A, RPL33B, RPL34B, RPL39, RPL40A,
RPL41B, RPL42B, RPL7A, RPL8A, RPL9A, RPL9B, RPP1A, RPP2A, RPS0B, RPS10A, RPS12, RPS15, RPS16A, RPS16B, RPS19A, RPS19B, RPS22A, RPS25B, RPS26A, RPS26B, RPS27B, RPS28B, RPS29B, RPS6B, RPS8A,
RPS8B, RRG1, RRP14, RSF2, SBP1, SCW11, SEC39, SEC72, SEN2, SER1, SER3, SFC1, SFT1, SIN3, SLP1, SLX8, SMC2, SMK1, SNA2, SNF11, SNU13, SOP4, SPC2, SPE2, SPO19,
SPO24, SPO77, SRF1, SSA1, SSA4, STP22, SUN4, SWT1, SYO1, SYP1, TAD2, TAL1, TAT1, TDA2, TDA3, TDH2, TDH3, TEF4, TEM1, TFA2, TIF4631, TIM9, TIP1, TIP41, TKL1,
TMA20, TOP1, TOS4, TPS1, TRF5, TRP3, TRS31, TRX1, TSR1, TUB3, TWF1, TY1A-DR4, TY1A-LR4, TY1A-ML2, TY1A-MR1, TY1A-PL, TY1A-PR1, TY1B-DR4, TY1B-ML2, TY1B-MR1, TY1B-PL, TY1B-PR1, UBA1, UBX6, UGO1,
URA3, URA8, URH1, UTR5, VHR2, VHS2, VMA13, VMA5, VMA9, VPS13, VPS25, VPS71, VPS73, VPS8, VRP1, YCK1, YGK1, YML6, YOX1, YTM1

Transcription factor: SPT6 (chromatin-remodeling histone chaperone SPT6)
